# CCR9

Organism: Homo sapiens
Source: miEAA, miRTarBase mature

microRNAs (3):
- hsa-miR-146a-5p
- hsa-miR-155-5p
- hsa-miR-335-5p
